Organism: Sus scrofa
Source: Gene Ontology annotations
Aspect: biological process
Evidence codes: IBA biological aspect of ancestor; IEA electronic annotation; ISS sequence or structural similarity

Genes annotated directly (1):
- MLLT11 (MLLT11 transcription factor 7 cofactor): involved in, ISS; IBA; IEA

GO term: positive regulation of mitochondrial depolarization
Any process that activates, maintains or increases the frequency, rate or extent of the change in the membrane potential of the mitochondria from negative to positive.
Identifier: GO:0051901
Synonyms: up regulation of mitochondrial depolarization; up-regulation of mitochondrial depolarization; upregulation of mitochondrial depolarization
Parent terms: is a regulation of mitochondrial depolarization; is a positive regulation of membrane depolarization
Regulates: positively regulates mitochondrial depolarization
